Organism: Bos taurus
Source: Gene Ontology annotations
Aspect: biological process
Evidence codes: IEA electronic annotation

Genes annotated directly: involved in, IEA (4):
CDA DPYD UPB1 UPP2

GO term: CMP catabolic process
The chemical reactions and pathways resulting in the breakdown of CMP, cytidine monophosphate.
Identifier: GO:0006248
Synonyms: CMP breakdown; CMP catabolism; CMP degradation
Parent terms: is a pyrimidine ribonucleoside monophosphate catabolic process; is a pyrimidine ribonucleotide catabolic process; is a CMP metabolic process
